distal myopathy 4
Xenopus tropicalis, Alliance of Genome Resources disease annotations

A distal myopathy that has material basis in heterozygous mutation in FLNC on 7q32.

Identifier: DOID:0111190
Synonyms: distal ABD-filaminopathy; distal muscular dystrophy 4; distal myopathy with posterior leg and anterior hand involvement; MPD4; WILLIAMS DISTAL MYOPATHY
Parent terms: is a distal myopathy
Evidence codes: IEA electronic annotation

Associated genes (3):
- flna (filamin A): implicated via orthology, IEA based on cher (Dme)
- flnb (filamin B): implicated via orthology, IEA based on cher (Dme)
- flnc (filamin C): implicated via orthology, IEA based on FLNC (Hsa), cher (Dme)
